WAC-AS1
Homo sapiens, Enrichr library lncHUB lncRNA Co-Expression

Set type: genes whose expression correlates most with the named gene across public RNA-seq samples
Resource: https://amp.pharm.mssm.edu/lnchub/

Genes (100):
ANAPC16 ANKRD16 ANKS3 BCCIP BOLA1 C11orf52 C1orf35 C1orf56 C2orf68 C3orf62 CBY1 CCNY CCT6B CDC123 CDK5RAP3 CFAP298 COMMD3 CREB3L4 DALRD3 DDAH2 DNAL4 DTNB EDF1 ENDOV EPC1
ERMARD FAM149B1 FAM241B FBH1 FBXW4 FRA10AC1 GGPS1 GTF2H5 H3-3A IL18BP INO80B-WBP1 KIN KLHDC3 KLHDC9 LRRC27 LRRC75B MEA1 METTL18 METTL25B MPHOSPH10 MRFAP1L1 MRPS21 MSRB2 MTERF2 MTPAP
NACA2 NPIPA2 NPIPA8 NUDT17 NUTM2E OFD1 PABPN1 PAGR1 PFDN6 PJVK POLI PRKRIP1 PRPF18 PRPF39 RAB13 RBM17 RBM34 RETREG3 RGL2 RPP38 RWDD3 SAYSD1 SEPHS1 SNRNP35 SYNE4
THNSL1 THTPA TIGD1 TIGD7 TMEM254 TTLL1 UFC1 VCF2 WAC WBP1 YPEL1 ZNF248 ZNF32 ZNF337 ZNF33A ZNF37A ZNF577 ZNF605 ZNF610 ZNF692 ZNF75A ZNF76 ZNF839 ZSCAN16 ZSCAN9
